# H3K4me1 olfactory bulb mm9

Organism: Mus musculus
Source: Enrichr library ENCODE Histone Modifications 2015
Set type: genes marked by a histone modification in a cell type, from ChIP-seq
Resource: http://genome.ucsc.edu/ENCODE/downloads.html

Genes (1999):
0610038B21Rik 1110032F04Rik 1110036E04Rik 1110046J04Rik 1500009L16Rik 1600012H06Rik 1600029I14Rik 1700001G17Rik 1700003M07Rik 1700012B09Rik 1700016H13Rik 1700017J07Rik 1700018L02Rik 1700029J03Rik 1700030J22Rik 1700042O10Rik 1700048O20Rik 1700054A03Rik 1700065J18Rik 1700092C10Rik 1700092E19Rik 1700119H24Rik 1810053B23Rik 1810062G17Rik 2010016I18Rik
2210408F21Rik 2210409D07Rik 2310015D24Rik 2310030G06Rik 2410017I17Rik 2410124H12Rik 2410137M14Rik 2610206C17Rik 2610318N02Rik 2810408M09RIK 2810429I04Rik 2810442N19Rik 2900052N01Rik 3100003L05Rik 3110001I22RIK 3110009E18Rik 3110021A11Rik 3110040N11Rik 3830408C21Rik 4833412C05Rik 4833418N02Rik 4833422C13Rik 4833428L15Rik 4930405J17Rik 4930412C18Rik
4930417O13Rik 4930429B21Rik 4930444P10Rik 4930447N08Rik 4930449E18Rik 4930452A19Rik 4930461G14Rik 4930471G03Rik 4930474N09Rik 4930481A15Rik 4930502E09Rik 4930503L19Rik 4930511M06Rik 4930520O04Rik 4930522O17Rik 4930524B15Rik 4930524O05Rik 4930550C14Rik 4930562C15Rik 4930578M01Rik 4931408D14Rik 4931419H13Rik 4933407I05Rik 4933432I03Rik 4933436E23Rik
5031439G07Rik 5430421F17Rik 6430548M08Rik 6820408C15Rik 9230102K24Rik 9330133O14Rik 9330179D12Rik 9430038I01Rik 9530080O11Rik A2m A330070K13Rik A530006G24Rik A730020M07Rik A930003O13Rik A930011G23Rik AA387883 AA414768 AA543186 Aatk Abca5 Abcb1a Abcb1b Abcb4 Abcg3 Abhd1
Ablim3 ABP1 Abr Abtb2 Acat3 Acbd7 Ace Acer2 Acer3 Ache Acot4 Acot7 Acoxl Acp1 Acp3 Acsbg1 Acsf2 Acss3 Actrt3 Acvr1c Acvrl1 Acy1 Adam11 Adam23 Adamts18
Adamts4 Adamts6 Adap1 Adat3 Adcy8 Adgb Adgra1 Adgra2 Adgre5 Adgrf4 Adgrg2 Adora1 Adrb1 Adrb2 Agap1 Agap3 Agbl1 Agbl4 Agfg2 Ago1 Agpat1 Agrn Agtr1a AI197445 AI414108
AI463170 AI464131 AI506816 AI837181 AI854703 AIM1 Aire Ak7 Ak8 Akain1 Akap12 Akip1 Akt1 Akt3 Aldoa Alg5 Alox12e Aloxe3 Alpk1 Alpl Altre Amdhd1 Amer3 Amot Amotl2
Amt Anapc13 Anapc15 Anapc2 Ang Ankef1 Ankmy1 Ankrd13d Ankrd27 Ankrd35 Ankrd55 Ankrd60 Anks1 Anln Ano3 Ano5 Ano8 Antkmt Anxa11 Anxa4 Anxa5 Anxa6 Ap1s1 Ap3m2 Ap5b1
Aph1a Aph1c Apol6 App Aqp11 Ar Arap2 Arap3 Arfgap2 Arfgef3 Arhgap23 Arhgap24 Arhgap29 Arhgap36 Arhgap4 Arhgef28 Arhgef39 Arhgef6 Arid3a Arid3c Arpc1b Arpin Arrb1 Art4 Arvcf
As3mt Asah2 Asap3 Ascc1 Asf1b Asic1 Bnc1 Asns Aspg Ass1 Atad3a Atad3aos Atf3 Atf4 Atf7 Atf7ip2 Atp13a4 Atp1b2 Atp5mc2 Atp5pd Atp6v0d2 Atp6v1c2 Atp6v1g2 Atp7b Atp8a2
Atp8b1 Atp8b2 Atp8b3 Atrip Atrnl1 AU021063 AU040320 Avpi1 Aym1 B230312C02Rik B3GNT1 B4galnt3 B4galt2 B930025P03Rik Babam1 Bag3 Bahd1 Bambi-ps1 Banf1 Batf2 BC026585 BC027231 BC051226 Bcar1 Bcas3os2
Bcdin3d Bcl11b Bco2 Bcr Bdh1 Bfar Bhmt2 Bicd2 Bin2 Bkgd Blvra Bmerb1 Bmi1 Bmper Bnc2 Bnip1 Boc Bola1 Bola2 Bop1 Bpi Bpifb5 Bpifb6 Brat1 Bspry
Bst1 Bsx Btbd10 C030016D13Rik C130036L24Rik C130074G19Rik C330013E15Rik C530005A16Rik Ca13 Ca5b Ca6 Cables2 Cabp7 Cacna1a Cacna1e Cacna1h Cacnb2 Cad Cadps2 Calb1 Calcoco1 Cald1 Camk2n1 Camk2n2 Camkk1
Camp Cand2 Capn5 Carinh Carm1 Carmil1 Carns1 Cars2 Casp3 Casp6 Castor1 Cav3 Cavin4 Cbr2 Ccbe1 Ccdc110 Ccdc112 Ccdc121 Ccdc122 Ccdc125 Ccdc13 Ccdc149 Ccdc15 Ccdc171 Ccdc180
Ccdc3 Ccdc6 Ccdc61 Ccdc62 Ccdc68 Ccdc81 Ccdc83 Ccdc85c Cckbr Ccl2 Ccl24 Ccl7 Ccn5 Ccna1 Ccne1 Ccne2 Ccnj Ccnq Ccrl2 Ccsap Cd1d1 Cd2 Cd27 Cd300lf Cd44
Cd46 Cd59a Cd72 Cd93 Cdc14a Cdc20 Cdc25c Cdc42ep5 Cdc6 Cdh11 Cdh15 Cdh20 Cdk15 Cdk2 Cdk5 Cdkl1 Cdkl2 Cdkn3 Cdr2 Cdt1 Cdx4 Cebpa Cecr2 Celf3 Celf6
Celsr1 Celsr2 Cenpe Cerkl Cfap100 Cfap161 Cfap206 Cfap299 Cfap43 Cfap44 Cfap70 Cfap73 Cfap96 Cftr Cgref1 Ch25h Chac1 Chad Chka Chrna4 Chst1 Chst13 Chst4 Ciao1 Ciao2b
Cib4 Cisd3 Ciz1 Ckap2l Cklf Cks2 Clasp2 Cldn22 Cldn23 Cldn5 Clgn Clip3 Clmn Clmp Clptm1l Clxn Cmbl Cmklr1 Cmtm3 Cmtm8 Cnih2 Cnr1 Cntn4 Cobll1 Coch
Col10a1 Col12a1 Col15a1 Col1a2 Col4a1 Col4a2 Col4a5 Col6a6 Cops7b Coro2a Cox7a1 Coxfa4l3 Cpe Cplx1 Cpm Cpne2 Cpne6 Cpq Cpt2 Crb1 Crb3 Creb3l4 Creb5 Crip3 Crlf3
Crtac1 Crtc1 Crygn Csdc2 Csgalnact2 Csrp3 Cstad Ctdsp1 Cth Ctnna1 Ctnna2 Ctps2 Ctsc Ctxn1 Ctxn2 Ctxnd1 Cuta Cxcl1 Cxcl3 Cyb5r1 Cyfip2 CYHR1 Cpn1 Ahrr Cyp27a1
Cyp2j9 Cyp2t4 Cyp4f13 Cyp4f17 Cyp4f39 Cyp4v3 Cyp4x1 Cyyr1 D430020J02Rik D930007P13Rik D930020B18Rik Dach2 Dagla Dapk2 Dapk3 Dapl1 Dapp1 Daw1 Dazap1 Dbnl Dcaf4 Dcdc2a Dcn Ddah1 Ddb1
Ddi2 Ddn Ddt Ddx10 Ddx21 Ddx43 Cr2 Dennd1c Dennd2d Dennd3 Dera Dffb Dgat2 Dgcr6 Dgka Dgkg Dgkk Dglucy Dhrs3 Dhrs4 Dhrs7c Dicer1 Dis3l Disc1 Disp3
Dixdc1 Dkk3 Dkkl1 Dlc1 Dleu7 Dlg1 Dlgap3 Dlgap4 Dlk1 Dll3 Dlx2 Dmbx1 Dmc1 Dmrt1 Dmrt3 Dmrtc2 Dmwd Dnaaf2 Dnaaf3 Dnaaf5 Dnaja4 Dnajb11 Dnajb3 Dnajc15 Dnajc17
Dnajc2 Dnal4 Dnase2a Dnd1 Dnlz Dock11 Dock2 Dock5 Dock8 Dock9 Dok5 Dolpp1 Dpp6 Dpp7 Drp2 Dpysl5 Dram1 Drap1 Drc1 Drd1 Drd2 Dsc3 Dsg2 Dsn1 Dst
Dtnbp1 Duoxa1 Dusp10 Dusp22 Dvl1 Dydc1 Dynlt1a Dyrk4 E130008D07Rik E2f2 E2f7 E2f8 Ece1 Ecel1 Ech1 Eci1 Ecm1 Ecrg4 Ect2l Eda Edar Edil3 Edn3 Eefsec Eeig1
Efcab6 Efhb Efhc1 Efhc2 Efhd2 Efna2 Efnb2 Egfem1 Egflam Ehd2 Ehhadh Eif1ad Eif3i Eif3k Eif5a2 Elapor1 Ell3 Elmo2 Elmo3 Elovl6 Emb Emc6 Eme2 Emg1 Eml3
Emp1 Emx2 Emx2os Enc1 Entpd1 Eogt Epas1 Epb41l2 Epcip Epha10 Ephx2 Epop Eps8l1 Epo Erc1 Ercc6 Erich6 Erlec1 Ern2 Espl1 Esr2 Esrra Esyt3 Etnppl Evl
Evpl Exph5 Ezr F2r F5 F7 Fa2h Fads2 Fah Fam107a Fam107b Fam110b Fam114a1 Fam135b Fam151a Fam162b Fam180a Fam184b Fam20a Fam217b Fam229a Fam237b Fam241b Fanci Fap
Far2 Fbln5 Fbln7 Fbn2 Fbxl17 Fbxl6 Fbxl8 Fbxo31 Fbxw10 Fbxw4 Fcgr2b Fendrr Fgf13 Fgf18 Fgf2 Fgf20 Fggy Fgl2 Fhdc1 Fibp Fkbp9 Flcn Flot2 Flywch2 Fmod
Fnbp1l Fndc10 Fndc3c1 Foxa1 Foxb2 Foxe1 Foxi2 Foxp4 Frem2 Frem3 Frmpd1os Frs3os Fscn1 Fstl1 Ftsj3 Fut4 Fzd3 Fzd4 Fzd6 Fzd8 Gab3 Gabra5 Gabrb2 Gabre Gadd45b
Azin2 Gal Gal3st1 Galnt1 Galnt17 Galnt3 Galr1 Gas7 Gask1b Gata3un Gatd3a Gatm Gbp10 Gbp11 Gch1 Gdpd5 Ggact Gins1 Gjb2 Gjb4 Gjc2 Gli3 Glipr2 Glis1 Glra1
Glt1d1 Glt8d2 Gm10190 Gm10390 Gm10440 Gm1123 Gm11992 Gm12238 Gm12830 Gm13031 Gm13629 Gm14023 Gm14169 Gm15179 Gm16062 Gm16551 Gm17762 Gm19510 Gm19689 Gm2061 Gm20744 Gm2762 Gm3336 Gm3646 Gm3716
Gm5134 Gm5878 Gm7457 Gm829 Gm9961 Gmfg Gnas Gnasas1 Gnaz Gnb3 Gne Gng11 Gpat3 Gpatch4 Gpc1 Gpc2 Gpld1 Gpm6b Gpr101 Gpr143 Gpr152 Gpr160 Gpr162 Gpr165 Gpr176
Gpr37 Gpr75 Gprasp3 Gps2 Gpsm1 Grap2 Grb14 Greb1 Greb1l Grem1 Grin2b Grip1 Grtp1 Gsdmd Gstm3 Gstm4 Gsto1 Ngb Gulo H1f0 H1f10 H2-Ab1 H2-D1 H2-K1 H2-L
H2-Q10 H2ac7 H3c2 H4c14 Hapstr2 Haspin Hcn1 Hcrtr2 Hdac1 Hdac10 Hdac3 Hdac6 Hdac7 Hdgfl2 Hdx Heca Hdc Hectd4 Helt Hephl1 Hes1 Hes2 Hexim1 Heyl Hfm1 Hgsnat
Hhex Hhip Hivep3 Hk1os Hlx Hmcn1 Hmga1 Hmga1b Hmgcs2 Hmgn1 Hmox1 Hnf4g Hook1 Hoxa10 Hoxb13 Hoxb6 Hoxc12 Hoxc13 Hoxc8 Hoxd13 Hpgds Hrh3 Hrk Hs3st3a1 Hs3st4
Hs3st6 Hspa1l Hspb3 Htr1f Htr2a Htr2c Htr5a Htr7 Hycc1 Hykk I730030J21Rik Iah1 Ibsp Ica1 Ica1l Icam1 Icosl Ier2 Iffo1 Ifi44l Ifitm5 Ifnlr1 Igf2bp3 Igf2os Igsf10
Igsf21 Igsf9 Igsf9b Ikzf2 Il12rb2 Il13ra1 Il15 Il17rd Il1r1 Il20ra Il25 Il33 Il4i1 Il6 Ildr1 Rif1 Insyn1 Iqcj Iqgap3 Iqschfp Irag1 Irak3 Irf8 Irs2 Irs3
Irx1 Islr Isoc2a Itga9 Itih2 Itpk1 Itpr2 Itprip Jag2 Jak3 Jhy Jmjd8 Josd2 Jph2 Katnb1 Kazn Kbtbd12 Kcna7 Kcnb2 Kcnd3 Kcne5 Kcnf1 Kcng4 Kcnh2 Kcnh6
Kcnip4 Kcnj10 Kcnj5 Kcnk12 Kcnk15 Kcnk7 Kcnmb2 Kcnn4 Kcnq5 Kctd19 Kctd2 Kdelr2 Kdr Kif18b Kif1b Kif20b Kif3c Kiss1r Klc1 Klf11 Klf15 Klf3 Klhl14 Klk7 Klrb1a
Kmt5a Kndc1 Krt17 Krtap10-34 Krtcap2 Krtcap3 Ktn1 Kyat1 Kyat3 L1cam L3mbtl1 Lacc1 Lama2 Lamb2 Lancl3 Lbh Lbx1 Ldb1 Ldoc1 Lgi4 Lgr5 Lhfpl1 Lhpp Lhx1os Lhx4
Lhx5 Liat1 Lig1 Limd2 Lingo2 Lipa Lipt1 Lix1l Llgl1 Llgl2 Lmod3 LOC100504608 LOC100504703 Lox Loxl2 Lpar1 Lpl Lpp Lrfn4 Lrmda Lrp2bp Lrp4 Lrp8 Lrrc14 Lrrc34
Lrrc4 Lrrc45 Lrrc55 Lrrc61 Lrrc63 Lrrc73 Lrrc8c Lrrc8e Lrrn2 Lsm7 Lsmem1 Luzp2 Lyn Lypd11 Lypd6b Lysmd1 Lyve1 Mab21l3 Macrod1 Maf Mafg Magel2 Magi2 Man1b1 Man2b2
Manba Manf Maob Map10 Map1b Map2k3 Map2k3os Map3k10 Map3k14 Map3k20 Map4k2 Map6 Mapk9 Mapkapk2 Mapkapk3 MARC2 Marchf3 Mast4 Matn2 Mc4r Mcidas Mcm2 Mcm4 Mcm5 Mdfic
Me3 Med12 Med16 Med8 Mef2b Megf10 Megf11 Mei1 Mei4 Meiob Meox2 Met Mettl27 Mfsd1 Mgarp Mgat4b Mgat5b Mgp Mgst1 Micu2 Mindy4 Mink1 Mir100hg Mir1199 Mir133a-2
Mir152 Mir181a-1 Mir181b-1 Mir187 Mir1900 Mir1907 Mir1936 Mir199a-2 Mir202 Mir29a Mir320 Mir34c Mir381 Mir410 Mir432 Mir491 Mir5103 Mir574 Mir674 Mir686 Mir759 Mir761 Mir7b Mir92b Mir99ahg
Mixl1 Mks1 Mlec Mllt6 Mlph Mlycd Mmab Mme Mmp15 Mmp19 Mmp23 Mmp25 Mnd1 Mocos Mog Mogat2 Mov10 Moxd1 Mpi Mpst Mpv17l Mrgpre Mroh5 Mrpl1 Mrpl14
Mrpl16 Mrpl28 Mrps2 Mrps34 Msc Msh5 Msi1 Msn Msra Msrb1 Msrb2 Msrb3 Mta1 Mtcl1 Mtfp1 Mtfr1l Mtfr2 Mtmr7 Mtnr1a Mtus1 Muc15 Mvb12b Myb Mybl2 Myl12b
Mylk2 Myo10 Nmi Myo1h Myo3a Myo5b Myocd Myrip Myzap N28178 Naaa Naalad2 Nab2 Nadsyn1 Naga Naif1 Nanos3 Napa Nat9 Nbeal2 Ncapg2 Nckipsd Ncmap Nde1 Ndnf
Ndrg1 Ndufaf8 Ndufb9 Nectin3 Nefm Neil3 Nek2 Nell1 Neto1 Neurl4 Neurod1 Neurog2 Neurog3 Nfam1 Nfatc1 Ngf Nherf1 Nherf2 Nhlrc1 Nipal1 Nipal3 Nipsnap2 Nipsnap3a Nit1 Nkain3
Nkpd1 Nkx2-6 Nmrk1 Nmur2 Arc Nos1 Noto Npbwr1 Npdc1 Nphs2 Npl Npr1 Npr3 Nqo2 Nr2f1 Nr3c2 Nr4a1 Nrg2 Nrip3 Nrk Nrsn1 Nsmce1 Ntrk3 Ntsr2 Nubp2
Nucleolin Nudt18 Nudt22 Numa1 Nxph1 Oacyl Oas1c Oas3 Oasl1 Ociad2 Odad2 Odad4 Ogfod2 Oip5 Olfm3 Oprl1 Orai1 Orai2 Orc2 Orc3 Osbpl1a Osr1 Otoa Ovca2 Oxld1
Oxr1 P2rx5 P2ry1 P4ha2 Pabpc4l Pacsin1 Pacsin3 Palm Palm3 Papolb Pag1 Papss2 Paqr7 Paqr8 Pard3b Parp4 Patj Pax2 Pbx2 Pcbd1 Pcbp4 Pcdh15 Pcdhb1 Pcdhgc4 Pclaf
Pdcl3 Pde4b Pde4dip Pdgfa Pdgfc Pdlim3 Pdpr Pdss2 Pdxp Pdzd2 Pecr Peds1 Pet100 Pex11g Pfn3 Pgap2 Pgap3 Pgm1 Pgm5 Pgr15l Phactr2 Phactr3 Phaf1 Phax Phb2
Pheta1 Phospho1 Phyh Pias4 Pif1 Pigb Pigbos1 Pigz Pik3ap1 Pik3r5 Pir Pitx1 Pitx3 Piwil4 Pkdrej Pkn1 Pkp1 Pla2g10 Plaat1 Platr26 Plbd1 Plcg2 Pld1 Plekhg3 Plekhs1
Plin3 Plk1 Plod2 Plpp2 Plxdc1 Ccn3 Plxna4os1 Plxnb1 Pmepa1 Pnliprp1 Pnma3 Pnma8b Pnp Pnp2 Pnpla7 Poglut3 Polr1d Polr2i Polr3d Pomc Popdc1 Popdc3 Pou2af3 Pou2f2 Pou3f1
Pou3f3 Pou3f4 Pou4f2 Pparg Ppargc1a Ppih Ppil1 Ppil6 Ppp1r16a Ppp1r2-ps3 Ppp1r36 Ppp1r36dn Ppp1r3b Ppp1r3d Ppp1r42 Ppp2r2a Ppp4r4 Ppt2 Praf2 Prag1 Prc1 Prdm14 Prdm2 Prdm5 Prdm8
Prelp Prim2 Prima1 Prkag3 Prkcsh Prkcz Prkd2 Prkd3 Prok2 Prokr1 Prorsd1 Prpf40b Prr15l Prr7 Prrg2 Prrg3 Prss12 Prss50 Prune1 Prune2 Psmb9 Psmc2 Psmc3ip Ptafr Ptchd3
Tep1 Pter Ptger3 Ptgs1 Ptgs2 Pth2r Ptk7 Ptpa Ptpn14 Ptpn18 Ptprb Ptprd Ptpre Ptprz1 Pttg1ip Pvt1 Pwp2 Qrfp Qrfprl Qtrt1 R3hdm4 R74862 Rab11b Rab13 Rab19
Rab1b Rab29 Rab37 Rab39a Rab3a Rab40b Rab44 Rab4a Rabepk Raet1a Ralb Ranbp3l Rapgefl1 Rara Rarg Rarres2 Rars2 Rasa3 Rasd2 Rasef Rasgrf1 Rasgrp4 Rassf5 Rassf6 Rassf7
Rbl2 Rbm19 Rcan2 Rcsd1 Reck Reln Repin1 Rerg Rfx8 Rgs5 Rgs6 Rhbdl3 Rhoq Rhpn2 Ribc2 Rigi Rimkla Rimklb Rlbp1 Rnase4 Rnaseh2b Rnf135 Rnf17 Rnf180 Rnf217
Rnf31 Rnf40 Rnf43 Rpl10a Rpl22 Rpl36 Rpl41 Rpp25l Rprm Rps15a Rptoros Rrad Rrm2b Rrn3 Rsph14 Rspo4 Rtel1 Rtl4 Rtp2 Rtp4 Runx2 Rwdd3 Rxra Rxrb S100a5
Samd12 Samd5 Samm50 Sapcd2 Saxo4 Saxo6 Sbk1 Sbk2 Sbsn Sbspon Scamp4 Scara5 Scart2 Scel Scgn Scimp Scn1a Scnm1 Scrt1 Scrt2 Scube1 Scube3 Sdc1 Sdr39u1 Sec22c
Selenom Selenop Sema3c Sema6a Septin9 Serhl Serp2 Serpina12 Serpinb1a Serpinb6b Serpinb8 Aig1 Sez6l2 Sf3b2 Sfmbt1 Sfrp2 Sft2d2 Sgcg Sgo2b Sgta Sh3bgrl3 Sh3bp4 Sh3yl1 Shisa3 Shisa6
Shisal2a Shisal2b Shkbp1 Shox2 Shroom2 Siglec15 Sirt7 Ska1 Sla2 Slc10a4-ps Slc10a6 Slc11a2 Slc12a8 Slc15a1 Slc15a3 Slc16a13 Slc16a9 Slc17a6 Slc17a8 Slc19a3 Slc1a2 Slc22a3 Slc24a5 Slc25a10 Slc25a13
Slc25a16 Slc25a24 Slc25a27 Slc25a4 Slc25a51 Slc27a2 Slc27a6 Slc28a3 Slc29a4 Slc2a12 Slc2a5 Slc34a2 Slc35d2 Slc35e1 Slc35h1 Slc38a11 Slc38a12 Slc38a2 Slc39a7 Slc40a1 Slc41a1 Slc43a2 Slc45a3 Slc4a3 Slc4a5
Slc4a8 Slc5a11 Slc60a2-ps1 Slc60a2-ps2 Slc66a3 Slc6a2 Slc6a20a Slc6a3 Slc6a6 Slc7a2 Slc7a3 Slc7a6 Slc7a7 Slc9a3 Slc9a4 Slc9a5 Slc9b2 Slit1 Smc1b Smg5 Smim11 Smim17 Smkr1-ps Smpd2 Smtn Smyd5
Snai2 Snap91 Snhg18 Snhg20 Snora44 Snora68 Snord100 Snord38a Snord68 Snord96a Snrnp25 Snrpg Snx31 Soat2 Socs1 Sohlh2 Sorcs2 Sox3 Sox30 Sp8 Spag16 Spag17 Spag6 Spag9 Spats1
Specc1 Spef2 Spidr Spink2 Spire2 Spmap2l Spmip4 Spon1 Sptbn1 Sqor Srd5a2 Srms St3gal6 St7 St8sia2 St8sia6 Stab2 Stac Stard13 Stard3 Stard6 Stard8 Stbd1 Steap4 Stil
Stk25 Stk32b Stk33 Stk35os1 Stk40 Stox1 Stpg4 Strip2 Stx11 Stx1a Stx1b Stx3 Stx5a Stxbp2 Suclg2 Sulf1 Sult1a1 Sult2b1 Sun1 Surf6 Susd1 Svep1 Syce2 Syngr1 Synj2
Sypl2 Syt15 Syt16 Syt5 Syt9 Sytl1 Szt2 T2 Tab1 Tacc2 Tacr3 Taf4b Tagln Taldo1 Tap2 Tatdn1 Tax1bp3 TAZ Tbc1d22bos Tbcb Tbccd1 Tbrg1 Tbx15 Tbx20 Tbx21
Tcaf2 Tcam1 Tcerg1l Tcf19 Tcf23 Tchhl1 Tcte2 Tdrd1 Tdrd6 Tead3 Tecpr1 Tekt1 Tekt2 Tekt3 Tent5b Tent5c Tet3 Tex14 Tex22 Tex52 Tfcp2l1 Tfpi2 Tfpt Tgfa Tgm5
Thbs1 Thbs4 Them6 Themis2 Thsd1 Thsd7b Thumpd3 Tigd5 Timcc Tjp1 Tjp2 Tlcd4 Tll2 Tlx1 Tm4sf19 Tm7sf2 Tma7 Tmem100 Tmem114 Tmem119 Tmem160 Tmem169 Tmem171 Tmem182 Tmem184b
Tmem19 Tmem196 Tmem221 Tmem232 Tmem234 Tmem248 Tmem273 Tmem43 Tmem45a Tmem50a Tmem63a Tmem82 Tmie Tmod2 Tmprss2 Tnc Tnfaip3 Tnfaip8 Tnfaip8l1 Tnfrsf11a Tnfrsf8 Tnfsf10 Tomm6 Tonsl Tox
Tpd52l1 Tpd52l2 Tpra1 Trabd Tradd Traf4 Tram2 Trank1 Trappc1 Trappc3 Trappc6a Trex1 Trh Trim11 Trim15 Trim21 Trim34a Trim50 Trim58 Trim63 Trim72 Triqk Trmt61a Trnau1ap Troap
Trp53i13 Trp53rkb Trpa1 Trpc4 Trpc7 Trpm3 Trpm6 Trpt1 Trpv3 Trpv4 Tshr Tspan31 Tspan8 Tspo2 Ttc29 Ttc7 Ttf2 Ttll8 Ttpa Tuba1b Tuba4a Tubb2a Tubgcp2 Tut1 Twist2
Txndc5 Txnrd2 U2af1l4 Ubash3a Ube2c Ube2g2 Ube2j2 Ube2u Ucp1 Ufsp2 Uggt2 Ugt8a Unc13b Upf1 Upk1b Uqcc1 Uqcc2 Usp4 Usp43 Usp49 Usp5 Usp51 Utrn Uvssa Vamp2
Vamp5 Vash2 Vav2 Vax2 Veph1 Vps33b Vstm2l Vsx1 Vwc2l Vwde Wbscr25 Wdfy1 Wdr27 Wdr46 Wdr62 Wdr72 Wdr86 Wdsub1 Wipi1 Wnt4 Wnt5b Wnt9b Xab2 Xkr4 Xrcc1
Xrcc3 Ybx2 Yme1l1 Ypel3 Zbed5-ps Zbtb16 Zbtb7c Zbtb8b Zdbf2 Zdhhc16 Zdhhc19 Zer1 Zfat Zfp105 Zfp133-ps Zfp14 Zfp185 Zfp28 Zfp324 Zfp385b Zfp408 Zfp438 Zfp455 Zfp488 Zfp511
Zfp52 Zfp54 Zfp599 Zfp607b Zfp628 Zfp653 Zfp672 Zfp688 Zfp7 Zfp819 Zfp820 Zfp872 Zfp9 Zfp93 Zfp933 Zfp945 Zfp961 Zfpm1 Zfyve19 Zmat3 Zpbp2 Zswim4
